membrane assembly
Danio rerio, Gene Ontology annotations

The aggregation, arrangement and bonding together of a set of components to form a membrane.

Identifier: GO:0071709
Parent terms: is a cellular component assembly; is a membrane organization; part of membrane biogenesis
Child terms with annotated genes: membrane raft assembly (3); nuclear membrane reassembly (11); postsynaptic membrane assembly (2); presynaptic membrane assembly (2)
Aspect: biological process
Evidence codes: IBA biological aspect of ancestor

Genes annotated directly (1):
- tlcd2 (TLC domain containing 2): involved in, IBA

Further genes annotated to more specific terms (16):
banf1 bmb cav1 cav4a chmp2a chmp4ba chmp4bb chmp5b chmp6b chmp7 nlgn3a nlgn3b pacsin2 reep3b spast tmpoa
